Set: tunnel
Species: Homo sapiens
Database: Harmonizome dataset GeneRIF Biological Term Annotations
Set type: biological term
Association: gene-biological term associations from literature-supported statements describing functions of genes
Measurement: association by literature curation

Genes (21):
- ACAN (aggrecan)
- B2M (beta-2-microglobulin)
- BGN (biglycan)
- CCN2 (cellular communication network factor 2)
- COMT (catechol-O-methyltransferase)
- CXCL10 (C-X-C motif chemokine ligand 10)
- ESR1 (estrogen receptor 1)
- KCNA3 (potassium voltage-gated channel subfamily A member 3)
- MGLL (monoglyceride lipase)
- MMP12 (matrix metallopeptidase 12)
- MMP14 (matrix metallopeptidase 14)
- NAMPT (nicotinamide phosphoribosyltransferase)
- PCTP (phosphatidylcholine transfer protein)
- PGR (progesterone receptor)
- PSMD9 (proteasome 26S subunit, non-ATPase 9)
- SLC4A1 (solute carrier family 4 member 1 (Diego blood group))
- SLC4A4 (solute carrier family 4 member 4)
- TAC1 (tachykinin precursor 1)
- TGFB1 (transforming growth factor beta 1)
- TNC (tenascin C)
- TTR (transthyretin)
